Organism: Danio rerio
Source: FishEnrichr library GO Biological Process 2018
Set type: genes annotated to a Gene Ontology biological process

Genes (17):
- si:ch73-45o6
- atg4a (autophagy related 4A, cysteine peptidase)
- wipi2 (WD repeat domain, phosphoinositide interacting 2)
- atg2b (autophagy related 2B)
- atg5 (ATG5 autophagy related 5 homolog (S. cerevisiae))
- atg4b (autophagy related 4B, cysteine peptidase)
- LOC100332293 (WD repeat domain phosphoinositide-interacting protein 1)
- atg13 (ATG13 autophagy related 13 homolog (S. cerevisiae))
- wdr45b (WD repeat domain 45B)
- atg9a (ATG9 autophagy related 9 homolog A (S. cerevisiae))
- atg7 (ATG7 autophagy related 7 homolog (S. cerevisiae))
- atg9b (autophagy related 9B)
- atg3 (autophagy related 3)
- wdr45 (WD repeat domain 45)
- rb1cc1 (RB1-inducible coiled-coil 1)
- atg12 (ATG12 autophagy related 12 homolog (S. cerevisiae))
- wipi1 (WD repeat domain, phosphoinositide interacting 1)

Set: autophagy of nucleus (GO:0044804)
